GO term: modification-dependent protein binding
Species: Gallus gallus
Database: Gene Ontology annotations
Description: Binding to a protein upon post-translation modification of the target protein.
Identifier: GO:0140030
Parent terms: is a protein binding
Child terms with annotated genes: polyubiquitin modification-dependent protein binding (43); phosphorylation-dependent protein binding (7); acetylation-dependent protein binding (2); methylation-dependent protein binding (3); ADP-D-ribose modification-dependent protein binding (5)
Aspect: molecular function
Evidence codes: IEA electronic annotation

Genes annotated directly (2):
- YEATS2 (YEATS domain containing 2): enables, IEA
- MLLT3 (MLLT3, super elongation complex subunit): enables, IEA

Further genes annotated to more specific terms (60):
- APLF (aprataxin and PNKP like factor)
- MINDY2 (MINDY lysine 48 deubiquitinase 2)
- RAD23A (RAD23 homolog A, nucleotide excision repair protein)
- SQSTM1 (sequestosome 1)
- CGAS (cyclic GMP-AMP synthase)
- RAD18 (RAD18, E3 ubiquitin protein ligase)
- ABRAXAS1 (abraxas 1, BRCA1 A complex subunit)
- VCP (valosin containing protein)
- PPP1R36 (protein phosphatase 1 regulatory subunit 36)
- BRCC3 (BRCA1/BRCA2-containing complex subunit 3)
- RNF168 (ring finger protein 168)
- EP300 (E1A binding protein p300)
- ANK2 (ankyrin 2)
- TNIP2 (TNFAIP3 interacting protein 2)
- MINDY1 (MINDY lysine 48 deubiquitinase 1)
- ABRAXAS2 (abraxas 2, BRISC complex subunit)
- PHF20L1 (PHD finger protein 20 like 1)
- PTPN6 (protein tyrosine phosphatase non-receptor type 6)
- CHD1L (chromodomain helicase DNA binding protein 1 like)
- ATRIP (ATR interacting protein)
- L3MBTL3 (L3MBTL histone methyl-lysine binding protein 3)
- H2AFYMACROH2A1 (macroH2A.1 histone)
- SHARPIN (SHANK associated RH domain interactor)
- RNF169 (ring finger protein 169)
- WDR81 (WD repeat domain 81)
- SPATA5L1 (spermatogenesis associated 5 like 1)
- UBL7 (ubiquitin like 7)
- TAB3 (TGF-beta activated kinase 1/MAP3K7 binding protein 3)
- UBQLN1 (ubiquilin 1)
- BRE (brain and reproductive organ-expressed (TNFRSF1A modulator))
- PSMD4 (proteasome 26S subunit, non-ATPase 4)
- NBN (nibrin)
- LOC100858626 (AN1-type zinc finger protein 2B-like)
- UBAC1 (UBA domain containing 1)
- A0A8V0X9S6
- HTATSF1 (HIV-1 Tat specific factor 1)
- SOCS7 (suppressor of cytokine signaling 7)
- SOCS2 (suppressor of cytokine signaling 2)
- UBQLN4 (ubiquilin 4)
- SGF29 (SAGA complex associated factor 29)
- YWHAG (tyrosine 3-monooxygenase/tryptophan 5-monooxygenase activation protein gamma)
- TOPBP1 (topoisomerase (DNA) II binding protein 1)
- RAD23B (RAD23 homolog B, nucleotide excision repair protein)
- EPS15 (epidermal growth factor receptor pathway substrate 15)
- ZRANB3 (zinc finger RANBP2-type containing 3)
- SPRTN (SprT-like N-terminal domain)
- UIMC1 (ubiquitin interaction motif containing 1)
- TOM1 (target of myb1 membrane trafficking protein)
- IKBKG (inhibitor of nuclear factor kappa B kinase regulatory subunit gamma)
- OPTN (optineurin)
- IKBKE (inhibitor of nuclear factor kappa B kinase subunit epsilon)
- ZFAND6 (zinc finger AN1-type containing 6)
- AGL (amylo-alpha-1, 6-glucosidase, 4-alpha-glucanotransferase)
- TNIP3 (TNFAIP3 interacting protein 3)
- OTUD7B (OTU deubiquitinase 7B)
- ZRANB1 (zinc finger RANBP2-type containing 1)
- ASCC2 (activating signal cointegrator 1 complex subunit 2)
- BRD2 (bromodomain containing 2)
- TAB2 (TGF-beta activated kinase 1/MAP3K7 binding protein 2)
- UFD1 (ubiquitin recognition factor in ER associated degradation 1)
